Organism: Saccharomyces cerevisiae S288C
Source: Gene Ontology annotations
Aspect: molecular function
Evidence codes: EXP inferred from experiment; IBA biological aspect of ancestor; IEA electronic annotation

Genes annotated directly (1):
- UGA2: enables, EXP PMID:25092794; IBA; IEA

GO term: succinate-semialdehyde dehydrogenase (NAD+) activity
Catalysis of the reaction: succinate semialdehyde + NAD+ + H2O = succinate + NADH + H+.
Identifier: GO:0004777
Parent terms: is a aldehyde dehydrogenase (NAD+) activity; is a succinate-semialdehyde dehydrogenase [NAD(P)+] activity
